# Mouse 312 NP SUB

Organism: Mus musculus
Source: Enrichr library Allen Brain Atlas 10x scRNA 2021
Set type: marker genes of a cell type
Resource: https://portal.brain-map.org/

Up-regulated or higher (40):
- Tmtc1 (transmembrane and tetratricopeptide repeat containing 1)
- Agpat3 (1-acylglycerol-3-phosphate O-acyltransferase 3)
- 4732471J01Rik (RIKEN cDNA 4732471J01 gene)
- Stard5 (StAR related lipid transfer domain containing 5)
- Cxxc4 (CXXC finger 4)
- Ets2 (Ets proto-oncogene 2, transcription factor)
- Sh3gl3 (SH3-domain GRB2-like 3)
- Sh3rf1 (SH3 domain containing ring finger 1)
- 1500009L16Rik (RIKEN cDNA 1500009L16 gene)
- Cdc5l (cell division cycle 5-like)
- Htr2c (5-hydroxytryptamine (serotonin) receptor 2C)
- A330102I10Rik (RIKEN cDNA A330102I10 gene)
- Kremen1 (kringle containing transmembrane protein 1)
- Silc1 (sciatic injury induced lincRNA upregulator of SOX11)
- Prss12 (serine protease 12 neurotrypsin (motopsin))
- Fmn1 (formin 1)
- Mro (maestro)
- Gm28905 (predicted gene 28905)
- Ccl27a (C-C motif chemokine ligand 27A)
- Trpc3 (transient receptor potential cation channel, subfamily C, member 3)
- Spata31f1a (spermatogenesis associated 31 subfamily F member 1A)
- Bcat1 (branched chain aminotransferase 1, cytosolic)
- Minar2 (membrane integral NOTCH2 associated receptor 2)
- Adarb1 (adenosine deaminase, RNA-specific, B1)
- Dcun1d4 (defective in cullin neddylation 1 domain containing 4)
- Gm16638 (predicted gene, 16638)
- Unc13b (unc-13 homolog B)
- Rnd3 (Rho family GTPase 3)
- Il11ra1 (interleukin 11 receptor subunit alpha 1)
- Asxl3 (ASXL transcriptional regulator 3)
- Ndn (necdin, MAGE family member)
- Senp7 (SUMO1/sentrin specific peptidase 7)
- Lipe (lipase E, hormone sensitive type)
- Wsb1 (WD repeat and SOCS box-containing 1)
- Ptpru (protein tyrosine phosphatase receptor type U)
- Crtac1 (cartilage acidic protein 1)
- Xkr6 (XK related 6)
- D030068K23Rik (RIKEN cDNA D030068K23 gene)
- Dtd1 (D-tyrosyl-tRNA deacylase 1)
- Mcc (mutated in colorectal cancers)

Down-regulated or lower (14):
- Acadl (acyl-Coenzyme A dehydrogenase, long-chain)
- Alcam (activated leukocyte cell adhesion molecule)
- C1ql3 (C1q-like 3)
- Cacna2d3 (calcium channel, voltage-dependent, alpha2/delta subunit 3)
- Cyria (CYFIP related Rac1 interactor A)
- Kcnq5 (potassium voltage-gated channel, subfamily Q, member 5)
- Marchf1 (membrane associated ring-CH-type finger 1)
- Mpped1 (metallophosphoesterase domain containing 1)
- Ncoa1 (nuclear receptor coactivator 1)
- Ntrk3 (neurotrophic tyrosine kinase, receptor, type 3)
- Nxph1 (neurexophilin 1)
- Rpl18 (ribosomal protein L18)
- Rpl28 (ribosomal protein L28)
- Sntg1 (syntrophin, gamma 1)
